Relations of Homo sapiens TAS2R50 in curated interaction databases, through Pathway Commons

TAS2R50 interacts with HK3 (BioGRID) [PMID 33961781]; RPSA2 (BioGRID) [PMID 33961781].